familial juvenile hyperuricemic nephropathy
Homo sapiens, GenCC gene-disease validity submissions

Identifier: MONDO:0000608

Genes (1):
- MT-TF (mitochondrially encoded tRNA phenylalanine): moderate (mitochondrial, ClinGen) PMID:11231339 PMID:20142618
